TMEM39B (Homo sapiens): relations recorded in curated interaction databases

TMEM39B interacts with ADAM33 (IntAct/BioGRID) [PMID 28514442, 33961781]; ARSL (BioGRID) [PMID 33961781]; B4GAT1 (IntAct/BioGRID) [PMID 28514442, 33961781]; CHRNA4 (BioGRID) [PMID 33961781]; CHRNA9 (IntAct/BioGRID) [PMID 26186194, 28514442]; CHRNB2 (BioGRID) [PMID 33961781]; CMTM5 (BioGRID) [PMID 33961781]; CRELD1 (BioGRID) [PMID 33961781]; CSTL1 (BioGRID) [PMID 33961781]; DDX39A (BioGRID) [PMID 32393512]; EGLN3 (BioGRID) [PMID 26972000]; GP9 (BioGRID) [PMID 33961781]; GPR182 (BioGRID) [PMID 33961781]; HCST (BioGRID) [PMID 33961781]; IGLL5 (BioGRID) [PMID 33961781]; IL13RA1 (IntAct/BioGRID) [PMID 21988832]; ISLR (IntAct/BioGRID) [PMID 26186194, 28514442, 33961781]; KCNA2 (BioGRID) [PMID 33961781]; KLRC1 (BioGRID) [PMID 33961781]; KLRD1 (BioGRID) [PMID 33961781]; LDLRAD1 (BioGRID) [PMID 33961781]; LRFN4 (IntAct/BioGRID) [PMID 28514442, 33961781]; NAGS (IntAct/HPRD) [PMID 16169070]; NKAIN1 (BioGRID) [PMID 33961781]; NRG1 (IntAct/BioGRID) [PMID 26186194, 28514442, 33961781].
TMEM39B interacts with OPALIN (BioGRID) [PMID 33961781]; PBXIP1 (BioGRID) [PMID 33961781]; PDZK1IP1 (IntAct/BioGRID) [PMID 32296183]; PMEL (IntAct/BioGRID) [PMID 28514442]; POMK (BioGRID) [PMID 26186194]; RAB33A (BioGRID) [PMID 33961781]; SCN3B (IntAct/BioGRID) [PMID 28514442, 33961781]; SEMA7A (IntAct/BioGRID) [PMID 28514442, 33961781]; SLC5A4 (BioGRID) [PMID 33961781]; SSR2 (BioGRID) [PMID 33961781]; TSPAN15 (BioGRID) [PMID 33961781]; TTYH1 (BioGRID) [PMID 33961781]; UBC (BioGRID) [PMID 16196087].